RNF122
Homo sapiens, miEAA, miRTarBase mature

microRNAs (18):
hsa-miR-6868-3p, hsa-miR-502-5p, hsa-miR-3124-3p, hsa-miR-623, hsa-miR-6734-3p, hsa-miR-30a-5p, hsa-miR-204-5p, hsa-miR-218-1-3p, hsa-miR-3667-3p, hsa-miR-30d-5p, hsa-miR-30c-5p, hsa-miR-30e-5p, hsa-miR-5006-3p, hsa-miR-211-5p, hsa-miR-30b-5p, hsa-miR-659-3p, hsa-miR-5088-3p, hsa-miR-4755-5p
